Organism: Homo sapiens
Source: PathWhiz, Enrichment Map gene sets

Genes (16):
ALDH3A1, COMT, DBH, ADH1A, MAOA, TYR, FAH, GOT1, DDC, PNMT, GSTZ1, HAAO, MIF, HGD, AOC1, DCT

Pathway: Monoamine Oxidase-A Deficiency (MAO-A)
Identifier: PW000509
